Organism: Homo sapiens
Source: Gene Ontology annotations
Aspect: biological process
Evidence codes: ISS sequence or structural similarity

Genes annotated directly (2):
- BASP1 (brain abundant membrane attached signal protein 1): involved in, ISS
- WT1 (WT1 transcription factor): involved in, ISS

GO term: positive regulation of metanephric ureteric bud development
Any process that activates or increases the frequency, rate or extent of metanephric ureteric bud development.
Identifier: GO:2001076
Parent terms: is a positive regulation of developmental process; is a regulation of metanephric ureteric bud development
Regulates: positively regulates metanephric part of ureteric bud development
